Set: Apraxia
Species: Homo sapiens
Database: Enrichr library Rare Diseases GeneRIF ARCHS4 Predictions
Set type: genes associated with a disease
Resource: https://www.ncbi.nlm.nih.gov/gene/about-generif

Genes (200):
ABCA2, ABR, ADAM11, ADGRB2, AGAP2, AGAP3, AK5, ANK2, APBA1, APBB1, APLP1, ARHGEF11, ARHGEF4, ARNT2, ASPNAT, ATP1A3, ATP1B2, ATP2B2, ATP2B3, ATP6V0A1, ATP9A, B3GAT1, BRSK1, BSN, CA11,
CADM2, CADM3, CADM4, CALM1, CALM3, CAMK2A, CAMK2B, CAMKK2, CEND1, CHD5, CHN1, CHRM1, CLCN4, CLIP2, CLIP3, CLSTN3, CNTNAP1, CPLX1, CPLX2, CPNE6, DAGLA, DIRAS1, DIRAS2, DLG4, DLGAP1,
DNAJB2, DNAJC6, DNM1, DOCK3, DTNA, EPB41L1, EPB41L3, FAIM2, FAM131B, FAM163B, FAM168A, FBXL16, GABBR1, GABRD, GALNT17, GAS7, GDI1, GNAO1, GPRC5B, GRIN1, HCN2, HPCAL4, IDS, IQSEC1, JPH3,
KCNA2, KCNC1, KCNC3, KCNH3, KCNJ10, KCNJ4, KCNJ9, KCNQ2, KCNS1, KCNT1, KIAA0513, KIAA0930, KIF1A, KIF1B, KIF3C, KIF5A, KNDC1, LGI3, LMTK3, LYNX1, MAP1A, MAP3K10, MAP4, MAPK8IP1, MAPK8IP2,
MAPRE3, MBP, MCF2L, MEGF8, MTSS2, MTURN, MYO5A, NAPB, NCDN, NCS1, NDFIP1, NDRG2, NDRG4, NFASC, NGEF, NPTX1, NPTXR, NRXN2, OLFM1, PACSIN1, PAFAH1B1, PAQR6, PCDHGC5, PDZD4, PEX5L,
PHF24, PHYHIP, PI4KA, PIANP, PIP5K1C, PKD1, PLEKHB1, PLEKHM2, PNMA8B, PPFIA4, PPP2R2C, PPP3R1, PREPL, PRKAR1B, PSD, PSD3, RAB3A, RAB6B, RASGRF1, RBFOX1, RIMS3, RP5-1187M17.10, RPH3A, RUNDC3A, SCAMP5,
SCD5, SCN1B, SCN2A, SCN2B, SCN4B, SEPTIN3, SEPTIN4, SEPTIN5, SIRPA, SLC12A5, SLC17A7, SLC1A2, SLC22A17, SLC25A23, SLC6A1, SLC6A17, SLC6A7, SLC8A2, SNAP25, SNAP91, SNCB, SNPH, SPTAN1, SPTBN4, SRCIN1,
STX1B, STXBP1, SULT4A1, SV2A, SV2B, SYN1, SYN2, SYNGR1, SYP, SYT1, SYT11, TEF, THRA, TMEM151B, TMEM59L, TMOD2, TOLLIP, TOM1L2, TPPP, TUBB4A, UNC13A, UNC5A, VAMP2, VSNL1, YWHAG
